Gene set: taxanebased
Species: Homo sapiens
Database: Harmonizome dataset GeneRIF Biological Term Annotations
Set type: biological term
Association: gene-biological term associations from literature-supported statements describing functions of genes
Measurement: association by literature curation

Genes (10):
ABCB1, ABCG2, AURKB, TUBB3, YAP1, BRCA1, HSPA5, CD24, ERBB2, ABCC2
